Organism: Canis lupus familiaris
Source: Gene Ontology annotations
Aspect: molecular function
Evidence codes: IBA biological aspect of ancestor; IEA electronic annotation

Genes annotated directly (1):
- CRPPA (CDP-L-ribitol pyrophosphorylase A): enables, IEA; IBA

GO term: D-ribitol-5-phosphate cytidylyltransferase activity
Catalysis of the reaction: D-ribitol 5-phosphate + CTP = CDP-ribitol + diphosphate.
Identifier: GO:0047349
Synonyms: CTP:D-ribitol-5-phosphate cytidylyltransferase activity
Parent terms: is a cytidylyltransferase activity
